# gga-miR-6690-5p

Organism: Gallus gallus
Source: miRDB v6.0
Method: targets predicted by MirTarget, scored from 50 to 100; a score above 80 is most likely real

Predicted targets, score 80 to 90 (107):
ACSS1A, ADAT1, ADRA2C, AMOTL1, ANAPC13, ATP1B1, ATP5MK, AVL9, B3GALT2, C6orf106, C8B, CAPN9, CARS, CD2, CENPL, CHCHD6, CLIC6, CLPTM1L, CMIP, CREG1, CSRP3, CYTH4, DHRS3, DNAJC9, DOK6,
DTX4, ELAVL4, ERC1, FAM180B, FGFR2, FOXO3, FSHR, GABPB1, GORASP2, GPR155, GRHL3, GRIN2A, GSL, GYG2, HID1, HINT3, IDI1, IL17REL, INO80D, ITGB8, KCNA6, KCNK2, KCTD20, KIF3C, KLF6,
LARP4, LCLAT1, LOC769755, LZTS3, MAPK4, MARK3, MAU2, MBIP, MGAT3, NCOR2, NFATC1, NKX2-4, NPEPL1, NREP, PECAM1, PHYHIPL, PRDM10, RNF149, RNF151, RNF165, RPRD1A, RXYLT1, SAMD9L, SCAI, SEC23A,
SETD7, SLC12A8, SLC1A2, SLC1A7, SLC6A15, SLC7A6OS, SMAD7, SNX19, SPAG6, SSBP2, STON1, SYNE3, TAB3, TANK, TFB2M, TFCP2L1, TLL1, TM4SF4, TMEM106B, TMEM19, TOM1L2, TPM1, TRADD, TRH, UNC119B,
USP20, USP38, XKR6, YPEL1, ZBTB8OS, ZNF608, ZYG11B

Predicted targets, score 90 to 100 (24):
- SLC19A1 (solute carrier family 19 member 1)
- CLINT1 (clathrin interactor 1)
- GLIS3 (GLIS family zinc finger 3)
- KRT75L2 (KRT75L1 keratin, type II cytoskeletal 75-like 2)
- NEU4 (sialidase 4)
- BSG (basigin)
- PCGF3 (polycomb group ring finger 3)
- TDRD15 (tudor domain containing 15)
- TMEM200A (transmembrane protein 200A)
- ALDH3B1 (aldehyde dehydrogenase 3 family member B1)
- LBH (LBH regulator of WNT signaling pathway)
- FOXI1 (forkhead box I1)
- POT1 (protection of telomeres 1)
- RMI2 (RecQ mediated genome instability 2)
- LACC1 (LACC1 laccase domain containing 1)
- RAB11A (RAB11A, member RAS oncogene family)
- SPATS2L (spermatogenesis associated serine rich 2 like)
- ARHGEF33 (Rho guanine nucleotide exchange factor 33)
- MEP1B (meprin A subunit beta)
- WIPI2 (WD repeat domain, phosphoinositide interacting 2)
- TSTD1 (thiosulfate sulfurtransferase like domain containing 1)
- FUT9 (fucosyltransferase 9)
- RELN (reelin)
- ACBD5 (acyl-CoA binding domain containing 5)

Transcript models since retired from RefSeq, score 80 or more (63):
- XM_003642586
- XM_004936418
- XM_004937002
- XM_004937931
- XM_004942952
- XM_004946278
- XM_004947975
- XM_004949600
- XM_004949695
- XM_015275621
- XM_015276923
- XM_015277237
- XM_015278496
- XM_015278894
- XM_015279844
- XM_015279846
- XM_015279847
- XM_015279848
- XM_015280708
- XM_015280903
- XM_015281364
- XM_015282003
- XM_015283527
- XM_015283741
- XM_015283742
- XM_015284845
- XM_015285179
- XM_015285185
- XM_015285194
- XM_015286585
- XM_015286758
- XM_015286786
- XM_015286793
- XM_015286800
- XM_015287054
- XM_015287955
- XM_015287956
- XM_015287963
- XM_015289175
- XM_015289297
- XM_015289414
- XM_015289969
- XM_015290948
- XM_015290950
- XM_015290952
- XM_015291203
- XM_015291907
- XM_015291913
- XM_015292610
- XM_015292936
- XM_015293042
- XM_015295597
- XM_015295598
- XM_015295599
- XM_015295600
- XM_015296529
- XM_015296530
- XM_015296531
- XM_015298113
- XM_015298114
- XM_015298115
- XM_015298118
- XM_015302242
